Vibrio harveyi: curated Gene Ontology annotations
Source: UniProt-GOA
Evidence codes: EXP inferred from experiment; IDA direct assay; IMP mutant phenotype; IPI physical interaction; ISS sequence or structural similarity

bioluminescence (biological process, GO:0008218)
- luxO (Luminescence regulatory protein LuxO): involved in, IMP PMID:12675810

fatty acid elongation (biological process, GO:0030497)
- fabG (3-oxoacyl-[acyl-carrier-protein] reductase FabG): involved in, ISS

negative regulation of DNA-templated transcription (biological process, GO:0045892)
- luxR (HTH tetR-type domain-containing protein): involved in, IMP PMID:23839217

positive regulation of DNA-templated transcription (biological process, GO:0045893)
- luxR: involved in, IMP PMID:23839217

sodium-translocating NADH-quinone reductase complex assembly (biological process, GO:0160293)
- nqrM (Na(+)-translocating NADH-quinone reductase maturation factor NqrM): involved in, IMP PMID:26644436

cytoplasm (cellular component, GO:0005737)
- dnaN (Beta sliding clamp): located in, ISS

3-oxoacyl-[acyl-carrier-protein] reductase (NADPH) activity (molecular function, GO:0004316)
- fabG: enables, ISS

3-oxoacyl-[acyl-carrier-protein] synthase activity (molecular function, GO:0004315)
- fabF (3-oxoacyl-[acyl-carrier-protein] synthase 2): enables, ISS

FMN reductase (NADPH) activity (molecular function, GO:0052873)
- frp (NADPH-flavin oxidoreductase): enables, EXP PMID:8206832

NADP binding (molecular function, GO:0050661)
- fabG: enables, ISS

beta-N-acetylglucosaminidase activity (molecular function, GO:0016231)
- D9ISE0 (beta-N-acetylhexosaminidase): enables, IDA PMID:20920218

guanine phosphoribosyltransferase activity (molecular function, GO:0052657)
- hpt (Hypoxanthine phosphoribosyltransferase): enables, ISS

hypoxanthine phosphoribosyltransferase activity (molecular function, GO:0004422)
- hpt: enables, ISS

protein binding (molecular function, GO:0005515)
- luxQ (Autoinducer 2 sensor kinase/phosphatase LuxQ): enables, IPI with UniProtKB:P54300 PMID:15916958; enables, IPI with UniProtKB:P54300 PMID:16990134
- luxP (Autoinducer 2-binding periplasmic protein LuxP): enables, IPI with UniProtKB:P54302 PMID:15916958; enables, IPI with UniProtKB:P54302 PMID:16990134
